# positive regulation of renal water transport

Organism: Canis lupus familiaris
Source: Gene Ontology annotations
Aspect: biological process
Evidence codes: IEA electronic annotation

Any process that activates or increases the frequency, rate or extent of renal water transport.

Genes annotated directly (1):
- INPP5K (inositol polyphosphate-5-phosphatase K): involved in, IEA

Identifier: GO:2001153
Parent terms: is a positive regulation of transport; is a positive regulation of multicellular organismal process; is a regulation of renal water transport
Regulates: positively regulates renal water transport
